# prostaglandin E receptor activity

Organism: Danio rerio
Source: Gene Ontology annotations
Aspect: molecular function
Evidence codes: IBA biological aspect of ancestor; IDA direct assay; IEA electronic annotation

Combining with prostaglandin E (PGE(2)) to initiate a change in cell activity.

Genes annotated directly (4):
- ptger4b (prostaglandin E receptor 4 (subtype EP4) b): enables, IDA PMID:23770421; IEA; IBA
- ptger3 (prostaglandin E receptor 3 (subtype EP3)): enables, IDA PMID:23892039; IEA; IBA
- ptger4a (prostaglandin E receptor 4 (subtype EP4) a): enables, IDA PMID:23770421; IEA
- ptger2b (prostaglandin E receptor 2b (subtype EP2)): enables, IDA PMID:23770421; IBA

Identifier: GO:0004957
Synonyms: PGE(2) receptor activity
Parent terms: is a prostaglandin receptor activity
